SOHLH2
Homo sapiens, Harmonizome dataset JASPAR Predicted Human Transcription Factor Targets 2025

spermatogenesis and oogenesis specific basic helix-loop-helix 2. This gene encodes one of testis-specific transcription factors which are essential for spermatogenesis, oogenesis and folliculogenesis. This gene is located on chromosome 13. The proteins encoded by this gene and another testis-specific transcription factor, SOHLH1, can form heterodimers, in addition to homodimers. There is a read-through locus (GeneID: 100526761) that shares sequence identity with this gene and the upstream CCDC169 (GeneID: 728591). Alternatively spliced transcript variants encoding different isoforms have been found for this gene. [provided by RefSeq, Aug 2013] (NCBI Entrez Gene Database, 54937)

Link: https://ncbi.nlm.nih.gov/gene/100526761
Set type: transcription factor
Association: target gene-transcription factor associations predicted using known transcription factor binding site motifs
Measurement: association by computational motif search

Genes (1681):
POTEH, POTEM, ASMTL, QTGAL, USP9Y, TFDP3, RAB3A, TEX28, CSF2RA, POTEB3, TKTL1, TMEM204, GET4, FAM174C, GTPBP6, CIART, POTEJ, LONP1, TGFBRAP1, FBP1, POTEI, ZNF835, TRIM50, FKBP6, NPIPA2,
GNPTG, TFDP1, LAMP1, AATF, ZNF565, ZZZ3, SUPT20HL2, BAX, KLRG2, PUDP, TRIM74, EOLA2, TSR3, H3C13, ENO1, PATZ1, MMP21, ABCB6, MOCOS, CATSPERD, GNPDA1, ARHGAP35, CBX7, PNMA6E, SCO2,
ILF3, AMPD3, PCDHGA8, ZNF787, SRMS, SYCP2, STK39, FN3K, SGPP2, TBCEL, LINC02854, MCRIP1, COLEC12, PINX1, LOC100288966, ARFGAP3, PGRMC2, UBE2R2, MRPS6, ULK3, INSL3, CLEC18A, TARBP1, PCDHGA5, CABIN1,
CTDP1, MPC1L, SF1, PRDX2, THSD8, SLBP, RPS6KA5, SMYD3, TCTA, FAM124A, EBF3, KTI12, PPP2R3B, MAP7D2, SACK1F, FAM184B, YDJC, MZB1, DAZAP1, MACROD1, WFDC1, ATP7A, PGK1, SLC7A5, FAM178B,
SAP25, RALGAPA2, TSPY10, CDH15, DDX18, CST7, FOXRED2, GGT6, GJA3, PGLYRP4, PLD6, RRP1B, ANKRD37, RALGDS, MTCH2, TIMM13, MAJIN, SLTM, CEBPA, MRPL40, ABCA3, PDPR, SEMA3G, CAMTA2, MAP9,
PROC, BCOR, POLGARF, CD320, DCLK3, SLC35H1, ZNF248, PTPRS, MRPL23, VWCE, SLC25A31, HNRNPC, FA2H, IMMP2L, RNF212, STAT1, TMEM170B, TMEM263, MFSD6L, STAT5B, NPDC1, CDK20, EIF4H, NTN3, LMBR1,
CKMT2, EIF3H, GCC2, XYLT2, IGF2R, OLFM2, BEX2, CYB5A, THAP8, WDR62, EIF4A3, SORCS3, PAXBP1, HM13, CCDC166, TIGD2, FAM13A, NKRF, SCGB1D1, PDK3, AMDHD2, CPLANE2, CFH, C2CD2, MLH3,
SCYGR1, SYNJ2, ARHGAP12, FAM120C, UBE2Q1, ARRB1, NEURL2, SVIL, USP2, C1QC, TRIP13, CA12, EPS8L2, ADCY9, LONRF2, RPL22, CNKSR3, OTUD5, MARCHF6, TMEM132D, ADORA2B, RNASE1, COQ4, TRUB2, BRD9,
H4C15, CREG1, STT3B, SLC39A13-AS1, COL23A1, TBC1D3G, HRAS, NT5C, ARC, CCDC169-SOHLH2, CDK5RAP3, INO80C, BNIP3, AMIGO1, SPNS1, PSMA1, PDE3B, CPT1A, IFRD2, COL6A2, NTSR2, TET3, BTNL9, USP32, RRP7A,
CD55, PNLDC1, GTF3A, CTSF, CENPM, SMIM45, PPP1R1B, JMJD8, BEND4, CEP83, ZNF329, ACTL7B, LHFPL7, ACVR1B, QRICH2, CDC37, STC2, NHLRC1, HPS5, ATG3, UCKL1, HSFX1, NUDT8, MRFAP1L1, EZH1,
TMEM185B, POTEC, CACUL1, CHTF18, TBC1D28, CPLX3, STK31, MTHFR, ZNF775, RAD23A, JPH1, CLDN19, HMGA2, MIPEP, OBP2A, WEE1, SRSF1, CGREF1, NKIRAS1, POLA2, PCBP1, ZBTB14, XPO5, ISOC2, TANC2,
QKI, SAFB, SH3GL1, EHMT2, FBL, TACSTD2, KRT78, E2F6, RPS17, SNX32, RAP2B, SPG21, AK7, AJM1, PLCXD1, CNIH1, PPIH, CCDC51, TMA7, NDN, GATD1, IL3RA, RNF227, TRPM7, PCGF3,
HUS1B, GOLIM4, RGS7, LMTK3, AFF2, SEL1L2, ENOPH1, DUS3L, KREMEN2, MCM7, GPR155, SIPA1L3, SSBP4, KLHL42, SLC52A2, SAXO2, EFL1, THAP7, CFAP276, MAMDC4, WFIKKN1, HOOK1, LCN10, GLIS2, IGFBP3,
EPPK1, FNDC11, TFB1M, DOP1B, NHS, HAGHL, KDM4B, USP48, GADD45B, DVL2, TERT, CLCN6, USP36, ZC3HAV1L, CTSD, PGLYRP1, LDHA, CLUH, DNAJB9, THAP5, PNPLA8, ZBTB37, PMPCA, ENTR1, ELOVL1,
ADAMTS17, LY6D, FAM217B, BIK, AK8, FBXL16, PPP1R3B, AGTRAP, PIWIL1, CCM2, ADGRB2, CD47, CRAMP1, NDUFA3, TMEM116, TBC1D32, LIMK1, IP6K1, AURKA, LRIG3, UQCR11, PPTC7, INO80, HSF5, ANKRD26,
DIP2A, CELSR1, TP53I11, TOLLIP, PXDN, TDRD7, APP, DIPK2A, SLC26A1, MAPK8, CENPS-CORT, PHYHIPL, TBC1D24, SLC5A3, PARD6B, RANBP3, ARHGAP18, CCN3, TGFB3, OBI1, TRMT2A, LRRC38, HSBP1L1, ACHE, SOHLH1,
GPN3, GRSF1, ANAPC4, VPS26C, CCDC107, KRI1, ASPNAT, EEA1, COMP, SHMT1, ARHGDIG, RBBP8NL, KCTD12, DBI, MEGF6, HOXA4, DDX54, PEX10, FTHL17, CENPP, GMNN, PTGES2, IGF2BP3, PKNOX1, RSL1D1,
ARRDC1, PRPF6, HSDL1, DNAAF1, EIF4E, UBXN6, EVPL, ANKRD62, CBX2, TRAPPC5, HS3ST3A1, MLXIPL, PDPK1, MYCBP2, CHAD, HAGH, NANP, UBAP2, TPTE, ZBED6, ZC3H11A, OAF, SLCO4A1, RRAGB, COMMD3-BMI1,
F2RL3, ZSCAN2, GPX1, BTF3L4, KLK14, CUTA, LRRC10B, USP3, EIF3K, MAP4K1, ALKBH2, ALPL, NPIPA6, DGCR6L, OSGEP, GIGYF1, ACY3, BNIP3L, ZBED1, ZNF541, TAMM41, FRAT2, RHOA, ATRN, CERS1,
SYT3, TNFRSF10D, RNF170, COX20, KIF26B, TEC, RMDN3, TACC3, HBA1, HBA2, ATP6V1E2, ZNF438, CCDC6, KDELR2, CCDC27, KASH5, TRIM71, PPIC, H2AC19, KCTD15, FAM47E-STBD1, EEF2K, KCTD11, BCLAF1, MEF2A,
MIMS1, RNMT, H3C7, SYCE2, CLEC18C, MCUR1, PTF1A, TMEM11, MMP16, GADD45G, SLC19A1, PPIA, EPS15L1, CXCL14, NICOL1, PRG2, IQANK1, TFAP4, AKR7A3, ZNF653, ICAM2, JAG2, NHLRC3, ZNF667, EPRS1,
RAN, HEXA, ZNF287, SUMO2, MTERF3, GAPDH, DYNC1LI1, CLN6, MAFG, POC1B-GALNT4, MAP4K2, NUP62, SATB2, ZNF236, PYDC1, PFKL, PYCR2, SBNO1, RNF166, CTU2, PLA2G12A, ANGEL2, MTDH, NAB2, GDNF,
EFCAB10, TIGD5, RNF103-CHMP3, GMPPB, COMTD1, LINGO3, GTF2A1, POLG2, SLC25A6, TMEM171, AIMP2, NRARP, RNF149, ZNF511-PRAP1, DNMT1, ADGRB3, EEF1AKMT1, GTPBP4, DHRS13, RAB40B, PKDCC, FRMD3, ADCY8, GABBR2, FHIP1A,
GLIS1, GFPT1, RPS29, MYBL1, BLTP2, FBXW5, ANAPC16, ZMYND12, FAM120B, MYO1E, RAB33A, CERS6, NRF1, LOC102724023, RUVBL1, ATP5MC2, CLDN3, PRELID1, RAB24, HOXD1, PER1, LRR1, CHCHD3, ZNF516, NPIPA8,
NDUFC2-KCTD14, SCML2, CEACAM1, STMN1, DUT-AS1, RSPO4, YY2, ARSL, RTN4RL2, NDUFA11, ADAT2, PEX3, ZNRF2, DDX51, CYB561, DDN, ZNRF3, POMT1, KLHDC3, ATOH7, PRKAG2, GPHN, SNX30, GYG2, GALP,
DISC1, SDR9C7, BEX3, EXOSC5, BCKDHA, LRRC26, MRPL45, FBXO33, PNMA6A, SNAI1, MICAL1, NPM3, IFT38, SLC30A5, RPUSD1, CFAP100, SERPINA2, ATIC, PPY, PIP4P1, HSFX2, MYBBP1A, CMTR2, RAB4A, TDRD1,
PRDM4, BCL7B, HERPUD1, THAP12, GVQW3, ABCF1, DHX40, ZNF57, WNT2B, ZBTB21, CDC16, MISP3, DIS3L2, KDM3A, PLVAP, CDV3, CHIC2, PSMB3, PCGF2, SARDH, SMIM10L2B, ZMYM3, TUBB4A, ENTHD1, TLE6,
USP6NL, TENT4A, CATSPERT, CCNYL1, TXLNB, FFAR2, KCNJ12, NBEA, SNRK, PSME3, SEPHS2, WDR4, NDUFV3, OLFM1, IL13, RIC3, KAT6A, KCNT1, ADAM30, GBE1, ZBTB45, ELMO3, RSPO2, EIF3E, EMC2,
NELFA, MAN1B1, LDHAL6B, GRM7, WDR87, MGAT4D, RAB40C, ZNHIT2, ATP1B1, ZNF395, GLYR1, RPP25, HOXC13, RERE, RAB11FIP2, PRTN3, HNRNPDL, CBLL2, MCM9, SPTBN4, G6PC3, CDIP1, RNASEK, WASHC2A, WASHC2C,
POLR3K, STARD10, SNRNP25, CCDC169, BIVM-ERCC5, BIVM, DUSP2, FAM131C, MT1G, TRIP4, PCLAF, BCAR1, CHDH, XKR8, TRAPPC9, C1QTNF8, IZUMO2, TNFRSF4, CABP4, PRKCZ, DNAJC2, CT55, SPAG11B, CDK16, SIRT1,
SSH3, KCNE4, FTCDNL1, RALB, SKIDA1, RAB11FIP1, ZNF814, PSTPIP1, IL34, THAP4, SLC33A2, KRTAP10-4, INPP5D, EEF1AKMT4-ECE2, AQP6, CFAP68, AGRP, NGLY1, DLL4, PRM3, KCNJ2, JAK1, DUS4L, SLC25A32, GPR68,
SYNGR1, CAMKV, RGS14, PIAS1, SAYSD1, TUBGCP3, RHOD, MYO5C, CCDC137, SKIL, SNX14, TRAPPC12, TMEM120B, ZDHHC13, ZNF638, MTHFD1L, PRKAR1B, GNB4, ATP13A1, GARIN5A, GTF2B, PDCD2L, PRKRIP1, UPF1, CENPU,
TRIM27, OVCH1, MT3, FRMD8, PROK2, PTPN3, MTCL1, PALM2AKAP2, RWDD4, CCNE2, GAMT, OTUD7A, RAB11FIP3, TMEM14B, HMMR, NUDCD2, MFSD8, IKZF2, CCDC125, ADAM9, TM2D2, RPS19, PTGES3L-AARSD1, PTGES3L, RUNDC1,
TENT5A, SPINK5, CD93, DND1, HSPA12B, FGFR1OP2, INTS13, CLDN14, FGF8, MYCL, ARFRP1, WNT10A, FAM216A, EFNA3, IMMT, PRKCE, MED4, SLC17A2, DPEP3, RABGGTA, SOX11, DMTN, ATP6V0B, OLFML2A, TIMM50,
MATCAP2, ROPN1L, FAM20A, MROH6, DDRGK1, CPEB2, UBE2G2, NCR3LG1, MRPL20, ZNF180, CHRM1, CCSER2, NAXE, POLR1D, CFAP57, TIMELESS, AKAP10, PCDH8, MRPL41, TBC1D22A, UROC1, CLSTN1, STX6, TPRA1, ZNF205,
PPP1R3D, FBXL13, PPID, ATP5ME, PPP1R35, ELOA2, HSF4, NEMP2, GSC, PAGR1, GOLGA8A, STRBP, MTUS1, FAM111B, SCN9A, ARL8A, SFTPC, VENTX, ASIC1, NOP14, GRK4, FAM78B, SCAF11, TMEM163, ZNF491,
ANKS1B, SCRIB, ANKRD44, PADI2, GPR180, MCF2L, TTC6, CLCN7, SCRN1, ZXDC, SCAMP5, TRAM2, ARHGAP23, RITA1, POU2F2, LIMS2, TEF, ASIC4, ADAM11, GPR176, CCDC185, TBX21, HCRT, ZNF212, NAA50,
ATP6V1A, FBXO32, SLC45A4, IGFBP7, ANKRD39, ANKRD23, IFFO2, HLX, SMIM1, ZNF324, ZNF84, CCDC71, PNPO, PLTP, ALDH3B1, MAPK12, TM7SF2, MRGPRG, FBRSL1, PLAGL1, SLC38A8, MRPL14, ZFYVE28, CFAP99, PNISR,
CAMSAP3, ABLIM2, FAM161A, LRRC75A, PDGFRL, BRF1, PAIP2, MT1HL1, CYP11B2, STK4, PIRT, ARHGAP39, FAM168B, GRPEL2, NIBAN1, TPSAB1, TMEM63A, RFX7, LCNL1, ATP6V1C2, EFR3B, VPREB1, MAB21L4, PDF, ATG4D,
CYTH4, TEKT5, HOOK3, TMED10, MAPT, PAQR7, SEPTIN11, ZNF233, ABCC10, GAA, POLK, ANKS3, DNAAF8, FOXN1, CBARP, CA14, TMEM229A, RASSF10, DYRK1B, PADI4, RANGRF, TNFRSF21, AARSD1, SLC16A1, SFT2D3,
POLL, CD248, VN1R2, CNNM1, AFG3L2, PLEKHB2, NFX1, COA7, SLC1A6, RGS16, WDSUB1, GALNS, TFRC, CADPS2, ROM1, TAF8, CCND3, PARVA, GNS, TBC1D30, SLC75A1, TM9SF4, SRD5A1, NSUN2, PLA2G2A,
SLC6A15, SETD6, NAPSA, TSNARE1, HSPE1-MOB4, RHEBL1, JOSD1, SLC38A1, USP14, HSPE1, TBK1, ARHGEF18, PRRT1B, GPS1, IL1R1, NLRP3, KRT38, DESI2, GLI4, CCDC106, RNF145, GNPAT, FSAF1, ABCG4, ZNF613,
ZNF239, SLC25A22, HID1, MOGAT1, SCMH1, P2RX5, TERB1, DCLRE1B, PTEN, AUTS2, KRTAP5-7, LNC-LBCS, UTP18, PTDSS2, RAPSN, CREBRF, ZMAT3, SPTLC1, MYDGF, SGMS1, TNFSF13, CIPC, KHDRBS1, METTL21A, COL20A1,
OSCAR, TUBE1, KAT5, ICAM5, TKTL2, TMEM132E, TRPV3, LSM14B, EBPL, CCT8, UBE2B, CDKL3, GTF3C4, SLC23A1, WDR45B, PPP4R2, CCN4, CYP26A1, TCAF1, RPL18A, B3GALNT1, STAB1, TRADD, SERPINB6, SAMD1,
UTP23, YTHDC1, IFT140, ATG7, HSPBAP1, UNC5C, INSM2, RPUSD4, SIRAL1, MOAP1, LYSET, BNC2, NAA40, XPA, CDKL5, ATOH1, CEP192, CSTF1, BAHCC1, EGLN2, ENO3, HIBADH, NSMCE3, GTPBP3, ANO8,
RAPGEF6, HTR7, OXGR1, PRKN, TPT1, KIAA1217, IRF2BP2, ABHD18, LZTR1, UAP1L1, ZCCHC14, SDK1, MZT2B, PHAF1, TMED4, PWWP2A, DACT2, TLX3, ARMC7, MGST3, GCAT, SEPSECS, HAL, CDCP1, RNASE7,
SAP30, UNC50, COA5, DDX56, SMARCC1, UBE3A, FAM53A, TULP4, HIRIP3, MYPOP, FBXL15, DNLZ, CTF1, IER2, STX10, LGI3, FEM1C, DRC4, ERICH6B, NSMCE4A, SLC29A4, PABPC1, LOC112694756, TGFBI, CHMP4B,
PIM2, S100A9, LMO1, SLC15A1, GPR139, PRSS27, SIK3, ADAMTS18, ERO1A, HNRNPH1, YIPF7, RAB8A, RARRES1, TMEM232, STAMBP, B3GALNT2, NR0B1, THRB, FBRS, POU2F1, LY6H, COXFA4, RPL14, TMEM220, ZBTB12,
RNF187, COG8, PLLP, MVD, APRT, ANKRD27, SAMD5, RABL2A, TP53BP2, IL21R, NCOA3, DNAH14, TMEM240, CDC42, AURKC, ETHE1, PM20D2, ERC2, B3GALT6, WEE2, FOSL1, MRPL36, BLACAT1, RRAD, ARHGEF6,
STARD13, AHCYL2, MINK1, TP53BP1, APAF1, CCDC22, RPRD2, ZNF469, R3HDM2, NUBP2, ZNF316, SHISA7, MTMR14, RPL12, LRSAM1, PDE12, SUSD1, TMEM252, BOC, TFCP2L1, ZNF610, KIAA1191, RNF144A, SAPCD2, EPHA6,
CANX, KATNAL2, LOC102724560, PIK3C2A, NUCB2, RNASET2, TOPORS, HSF1, BOP1, SIGIRR, FREM3, CFDP1, DENND1A, SLAIN1, WNT3, UTY, RTP5, GIGYF2, APOL1, KCNIP4, NARS2, CORO1B, MAN2B1, MSRB1, CALHM1,
DET1, ANKRD30BL, IL10RA, LCN12, MDK, FASN, RNF157, TOMM5, POC1B, RMI2, PHC2, HMGN4, RRAGD, ST20-MTHFS, PAOX, ADRA1D, TAF4B, CLNS1A, FAM180A, ERCC6, INSIG1, CACNA1H, CSP2, LARGE2, PTDSS1,
PFKP, WNT11, SCYGR6, SCYGR3, CERS3, PTGER2, SOWAHB, HTR1D, PDE10A, C2CD4A, TRAF3, CARNMT1, FAHD1, DDHD1, CCDC30, RGS9BP, PHLDA2, RAB17, SOS1, PYCR3, CAMK1D, AIDA, ERCC5, ARMC9, TRAPPC4,
RPS25, LCE3C, KRTAP5-2, PPP1R37, GDE1, FGFBP3, CA13, RBIS, EP300, BCL2L10, ICA1, GRID1, SLC6A4, PTP4A3, IL7, OXSM, RIDA, CGB1, PLD3, CUL3, KPNA3, BCORL1, ARSK, SKIC3, CHCHD4,
TMEM43, KHK, YBX2, RASSF1, NOL7, BPIFB6, RMP64, CCL16, PLIN4, DGLUCY, STAG3, STX1A, LIME1, SLC48A1, NKAIN1, CAMK1, OBP2B, VAPA, UBE2C, ANAPC13, SPDYC, C2CD4B, TAF6L, CCER1, ADRA2A,
PWP1, SLC20A1, NDUFAF5, ESF1, HSP90B1, KCNH8, IRS1, POLR3E, BRSK2, FKBP5, SCARA3, SNAPC5, HSPG2, GLS2, FBXO15, ADPRHL1, BATF2, PLCH2, ACOD1, SFXN4, SPEGNB, PELP1, ASB6, STIP1, REXO2,
GOLGA6L2, COPS9, CNTN3, CHCHD6, SLC25A10, DCHS1, BLOC1S3, ARMCX5-GPRASP2, CD2BP2, COG5, KLHL30, TMEM248, TAF1A, ABCB8, AGA, PRKCA, FNIP1, KIF6, RHBDL1, TLK2, FRMD4A, PER3, FMR1, PRND, HELT,
MAX, PCDHB16, ENTPD7, NUTM1, NOP10, TMEM231, DZIP1, SLC3A2, TK1, AFMID, INPP5K, EPB41L4B, CRYM, ZGPAT, GLOD4, MRM3, MAN1A1, XKR5, PRRT4, ATXN2L, FBXO31, SLC30A4, COLGALT1, S1PR2, SLC12A2,
LY75-CD302, TUBGCP5, ZC3H15, NRP1, LYPD4, DMRTC2, FAM220A, SMIM10L3, KDM2A, CRTAC1, RMI1, TMEM158, UBALD1, WRNIP1, BRK1, SLC25A30, CRH, UBE2Z, RNF24, RAB38, P4HB, CALY, PPFIA2, RASA3, RFNG,
DUSP11, NOTCH1, FOXL2NB, FOXL2, C8G, FNDC10, LSR, CLIC1, ICMT, NUDT18, BTG3, ZNF280D, ABITRAM, RB1, RNF217, EFCAB14, AGTPBP1, PHIP, KXD1, CLSTN2, TBCD, MEIOC, TMEM97, ZC3H3, GATA6,
CYCS, SLC25A37, TEX30, ATOX1, WNT7A, PLK3, PCNT, CIB1, CYBC1, HS3ST6, RCAN1, CKAP2L, NUDT11, LHX5, DNM2, ATOH8, RNF228, DCAF1, UMPS, ID2, RUNDC3B, RNF39, FLYWCH2, CITED2, CFAP92,
ZFY, LRRC20, LKAAEAR1, GRK5, SORCS2, MTG2, SLC10A7, SOX1, SCAF1, GCHFR, EIF5B, COL1A1, RCC1L, GGTLC1, ENTPD2, FAM135B, FNDC3A, ARHGEF11, CPOX, ARL4C, PSRC1, PLCB3, GOLGA6L7, LRRC34, LRRIQ4,
KLF15, CCDC187, COQ10B, NAT14, PROSER1, COLGALT2, GCA, PHF2, DENND4B, ENTPD5, BBOF1, PRICKLE1, RNF128, TSPAN2, MIOS, FSTL4, METTL23, PTBP1, DVL1, STOM, TLE1, KCTD8, AGO2, EIF3A, GPR101,
HSD17B4, CCL20, CCDC138, WFDC5, MPHOSPH6, SUN1, GABARAPL1, LHX4, TMEM67, FGF4, DEPDC1B, NETO2, CMC4, ABCB10, ACTL10, EEFSEC, SLC11A1, BPI, DHRS4L2, ACD, PARD6A, NAGLU, PINK1, GPN2, FAM90A17,
FAM90A16, FAM90A9, FAM90A15, FAM90A20, FAM90A5, FAM90A13, FAM90A8, FAM90A18, FAM90A14, FAM90A3, LIMD2, KIF17, PRDM15, FARSB, OSBPL8, ABCC3, ADAM10, TMTC4, UFSP1, CD302, NPTX2, GAREM2, TP53RK, PTX4, DPP4,
MRPS9, ZNF324B, WFS1, PSG6, G0S2, ZDHHC9, NR4A3, WDR90, NLE1, MMP28, TLE3, TBX1, DLEU7, RIPK4, NPPC, MFSD12, ACACA, TADA2A, OR10G9, SMIM17, WIPI1, SH3D19, DTWD2, DDIT4, CCDC40,
ITGB6, APEX2, ZNF518B, RRP12, PGAM4, SS18L1, CHST14, ENDOV, PSMA7, ANKS6, PPP4R3B, ASNS, SRRM2, LPIN3, TMEM47, UTRN, NT5C3A, KRTAP12-1, KRTAP12-2, PROCA1, CAVIN3, CLTRN, TRIR, CT45A10, DCUN1D4,
HEBP1, MEF2D, CAMK2D, DRC1, H2BC4, LDB2
